Organism: Homo sapiens
Source: DisGeNET, all sources
Class: Finding

Score 0.3 or more (7):
KRT71, HRAS, LPAR6, CCDC47, KRT74, KRT25, LIPH

Score 0.1 to 0.3 (12):
ATP7A DSC2 DSP EFNB1 JUP PKP1 SKIC2 TGM3 GAN SKIC3 PADI3 MPLKIP

Disease: Wooly hair
UMLS: C0343073
